PHOX2A (paired like homeobox 2A)
Homo sapiens, RegNetwork

Targets (7):
- TLX2 (T cell leukemia homeobox 2)
- PHOX2A (paired like homeobox 2A)
- PRKACA (protein kinase cAMP-activated catalytic subunit alpha)
- HAND2 (heart and neural crest derivatives expressed 2)
- ATF6B (activating transcription factor 6 beta)
- CREBBP (CREB binding lysine acetyltransferase)
- DBH (dopamine beta-hydroxylase)
